Set: Calycin-like
Species: Homo sapiens
Database: Harmonizome dataset InterPro Predicted Protein Domain Annotations
Link: https://www.ebi.ac.uk/interpro/entry/IPR011038
Set type: protein domain
Association: protein-protein domain associations by sequence similarity to domain signatures
Measurement: association by computational motif search

Genes (37):
- C8G (complement C8 gamma chain)
- PTGDS (prostaglandin D2 synthase)
- LCNL1 (lipocalin like 1)
- AMBP (alpha-1-microglobulin/bikunin precursor)
- RBP7 (retinol binding protein 7)
- LCN15 (lipocalin 15)
- THAP4 (THAP domain containing 4)
- FABP9 (fatty acid binding protein 9)
- LCN12 (lipocalin 12)
- FABP2 (fatty acid binding protein 2)
- FABP6 (fatty acid binding protein 6)
- CRABP2 (cellular retinoic acid binding protein 2)
- RBP1 (retinol binding protein 1)
- LCN6 (lipocalin 6)
- LCN8 (lipocalin 8)
- APOM (apolipoprotein M)
- FABP7 (fatty acid binding protein 7)
- FABP4 (fatty acid binding protein 4)
- CRABP1 (cellular retinoic acid binding protein 1)
- LCN10 (lipocalin 10)
- LCN9 (lipocalin 9)
- RBP5 (retinol binding protein 5)
- FABP1 (fatty acid binding protein 1)
- APOD (apolipoprotein D)
- PAEP (progestagen associated endometrial protein)
- FABP3 (fatty acid binding protein 3)
- FABP5 (fatty acid binding protein 5)
- RBP2 (retinol binding protein 2)
- FABP12 (fatty acid binding protein 12)
- RBP4 (retinol binding protein 4)
- PMP2 (peripheral myelin protein 2)
- LCN1 (lipocalin 1)
- ORM2 (orosomucoid 2)
- LCN2 (lipocalin 2)
- OBP2B (odorant binding protein 2B)
- ORM1 (orosomucoid 1)
- OBP2A (odorant binding protein 2A)
